polycystic kidney disease 2
Caenorhabditis elegans, Alliance of Genome Resources disease annotations

A autosomal dominant polycystic kidney disease that has material basis in autosomal dominant inheritance of mutation in the PKD2 gene on chromosome 4q22.1.

Identifier: DOID:0110859
Synonyms: adult polycystic kidney disease type 2; adult polycystic kidney disease, type II; APKD2; PKD2; polycystic kidney disease, type 2; polycystic kidney, type 2 autosomal dominant disease
Parent terms: is a autosomal dominant polycystic kidney disease
Evidence codes: IEA electronic annotation

Associated genes (1):
- pkd-2 (Polycystin-2): implicated via orthology, IEA based on PKD2 (Hsa), Pkd2 (Dme), Pkd2 (Mmu)
